Organism: Homo sapiens
Source: Harmonizome dataset DisGeNET Gene-Disease Associations
Set type: disease
Association: gene-disease associations curated from genetic association studies
Measurement: genetic association by data aggregation from genome-wide association and other genetic association studies

Genes (19):
- CD274 (CD274 molecule)
- TTF1 (transcription termination factor 1)
- POU1F1 (POU class 1 homeobox 1)
- CD74 (CD74 molecule)
- SLC20A1 (solute carrier family 20 member 1)
- POMC (proopiomelanocortin)
- NKX2-1 (NK2 homeobox 1)
- BRAF (B-Raf proto-oncogene, serine/threonine kinase)
- POF1B (POF1B actin binding protein)
- GH1 (growth hormone 1)
- PRL (prolactin)
- GPT (glutamic--pyruvic transaminase)
- ITM2B (integral membrane protein 2B)
- PDCD1 (programmed cell death 1)
- DIAPH2 (diaphanous related formin 2)
- CTLA4 (cytotoxic T-lymphocyte associated protein 4)
- SMUG1 (single-strand-selective monofunctional uracil-DNA glycosylase 1)
- FMR1 (fragile X messenger ribonucleoprotein 1)
- HLA-DOA (major histocompatibility complex, class II, DO alpha)

Gene list: Hypophysitis
Link: https://www.disgenet.org/browser/0/1/0/C0342409
